Organism: Homo sapiens
Source: ChEA3 tissue library, endocrine glands
Content: genes co-expressed with the factor in samples of this tissue

Co-expressed genes (300):
RP1-95L4.3, AC104634.3, AC007383.6, EIF4BP5, RP11-561N12.2, LINC00265-2P, OR7E162P, RP11-568J23.1, RPL30P14, ZNF72BP, RP11-98E6.1, CDC27P3, RPL18P11, RPSAP55, VN1R2, TUBB3P1, RPL30P11, LAPTM4BP1, RPL32P34, EIF1P7, RPSAP25, LOXL3, RP11-259P15.4, RPL23AP16, RPS3AP39,
RP11-498M14.2, MED28P4, SYCN, POU5F1P2, BTF3P7, OR2H1, AC005102.1, RHOXF1P2, RPS3AP50, FMO8P, RP5-849L7.1, USP12PX, PDCD5P2, RP11-451M19.2, RP11-963H1.1, RPS27P20, RP11-430C1.2, RPL12P5, RP11-453D16.1, RPS3AP42, RPL23AP27, RP3-461P17.6, RP11-4M23.7, RP11-219H23.1, CTC-425K20.1,
HSPE1P23, RP11-484D4.3, FCF1P3, RPL23P10, AHCYP3, RP11-136H13.2, RPL7P55, RP11-368J21.3, RP11-224O19.5, RP11-616L12.4, HIGD1AP3, AC007390.4, RP11-560I19.2, RP11-293D9.2, SPCS2P3, RP11-218F4.2, TRGV7, RP11-61F5.1, RP11-45P15.2, PSMC1P6, SNRPCP6, RP11-552E4.2, RP11-578F21.3, MTND6P19, MTND5P21,
RP11-337C18.4, NR1I2, TRMT112P6, BCRP4, CLEC20A, HMGN2P41, RPL30P3, RP1-212G6.4, OSTCP5, HNRNPA3P11, RPL36AP53, RP11-413E6.11, RP11-1217F2.1, SNRPGP5, RPS20P1, RPL23AP88, RP11-298A10.1, RPL3P13, IL17B, RP11-478C6.5, PRAMEF17, ZAR1L, RPLP2P1, HIGD1AP14, CICP18,
BCAP31P1, RP1-249H1.3, RP11-574M7.2, RP11-321A17.3, HMGB1P26, PRTFDC1, ARID3C, RP11-175P19.2, MTCO3P11, UBE2Q2P6, KCNMB3P1, RSL24D1P11, AP1B1P1, RPL21P44, CTD-2299E8.1, RP11-428L21.2, RP11-432B6.1, FAM27D1, CTC-432M15.3, RPL21P136, RP11-141C7.3, RP11-147I11.1, RPL23AP49, RP11-166N6.1, RPL21P66,
RPL10AP5, ELOCP2, RP11-483K5.2, HMGB1P18, RP11-423E7.1, GJA6P, HNRNPCP8, MESP2, MTND5P14, TMEM256P2, RAD51AP1P1, RPL23AP23, RPS3AP40, RP11-522B15.1, CCN6, RP3-509I19.6, CTB-47B11.1, CLEC18C, FANCL, EGLN3P1, RP11-386M24.4, AC024937.6, MEIOSIN, C1orf54, RPSAP33,
TBCAP2, CNPY1, RP11-106J23.1, VN2R10P, SDR16C6P, STARD6, AC008694.2, RP4-800M22.1, LSM3P5, RPL26P31, RP11-182I10.1, RP11-364B14.3, RPL23AP67, RP11-72H11.1, MEIG1, OR1J1, RPSAP57, RP11-267M23.6, TCAIM, ZBTB8OSP1, NPM1P51, MRPL50P4, RP4-641G12.3, RP3-406A7.5, RP11-548K12.6,
RP11-374M1.10, RPS3AP30, AL022237.3, MED28P8, RPL32P31, KLHL1, RP11-1109M24.13, SIGLEC29P, GLULP3, KRTAP4-11, ZNF479, PRELID3BP3, HK2P1, MTND6P7, TASL, ADGRE4P, WBP1LP7, RPL23AP60, RP11-501C14.7, RBMXL2, RP11-439E19.6, SYF2P2, RP11-466C23.5, RAB11AP1, FGL1,
RP11-18B16.1, UBE2V2P2, CD200R1L, RP11-1195F20.7, RP11-480G7.2, RP11-163E9.1, HMGB3P23, RP1-121G13.3, RPS15AP6, RP11-216N21.1, RP11-136I14.3, WDR45BP1, BANF1P4, LGALS9B, RP13-128O4.3, CH17-39B16.1, CTD-2315A10.1, SUPT4H1P1, PIP5K1P2, RPL15P21, MIA-RAB4B, CTD-2311A18.1, RHOXF1, CD200R1, RPL7L1P9,
PPATP1, R3HDM2P2, RP11-462D18.2, AC055733.1, GHC-210E9.2, AL031601.4, RP4-595K12.2, RP11-534I8.1, AF196972.4, SEPTIN7P5, P2RY10BP, SPIC, CTD-2510F5.6, CTD-2518G19.1, HSPE1P27, AC069154.4, SKP1P1, LYLDT1, MTCO1P17, PGAM1P10, AC015688.3, AC009502.1, SNX19P1, CTD-2139B15.1, RP11-139K1.2,
TMIGD3, OR2T2, MTND1P11, OR2AF1P, DUTP8, AC005017.2, PAGE4, RP11-364P2.2, MCFD2P1, SIGLEC14, DCLRE1CP1, RPL31P12, CTD-3006G17.2, ACTG1P22, RP11-82O19.2, RP3-497J21.1, TKTL1, RP11-466F5.9, FEZ1, RP11-213G2.3, DHH, CTD-2370N5.3, OR10AE1P, CETN4P, HPGDS,
RP11-444J21.2, RP11-481A20.10, RP11-654E17.2, CXCR2P1, HESX1, RP11-40B20.1, ZRSR2P1, ODF1, RP4-717M23.2, CT45A7, GABRA6, RPS3AP4, AC021876.4, GPBAR1, RP11-814E24.3, SUPT20HL2, RP11-572F4.1, AURKAP1, VN1R71P, PRELID1P4, RP11-114M5.3, RP11-545M17.3, GSTP1P1, RP11-689J19.1, RPSAP23

Transcription factor: FOXR1 (forkhead box R1)
